SETX (senataxin) (part 2 of 2)
Homo sapiens, GTRD 20.06

Method: at least one ChIP-seq meta-cluster of the factor in the promoter, -1000 to +100 bp from the transcription start site

Bound genes, continued:
KDM8, KHNYN, KIAA0513, KIAA0586, KIAA0930, KIF18B, KIF22, KIF3A, KIFBP, KIFC2, KIFC3, KIN, KIZ, KLC2, KLF4, KLHDC1, KLHDC4, KLHL10, KLHL11, KLHL12, KLHL22, KLHL28, KMT2B, KMT2C, KMT2E,
KMT5B, KMT5C, KPNA1, KPNB1, KPNB1-DT, KRABD2, KRCC1, KRIT1, KRR1, KRT18, KRT7, KRT8, KRT80, KRTAP5-14P, KRTCAP2, L3HYPDH, LACTB, LAD1, LAMTOR1, LAMTOR2, LAMTOR4, LARP4, LARS1, LASP1, LCDR,
LCP2, LDAF1, LDHA, LEMD3, LENG1, LENG8, LENG8-AS1, LERFS, LETMD1, LGALS8, LGALS8-AS1, LGMN, LGR6, LHX1, LIG1, LIG4, LIMA1, LIN37, LIN7B, LINC00240, LINC00327, LINC00540, LINC00620, LINC00652, LINC00869,
LINC00881, LINC00886, LINC00910, LINC00933, LINC00957, LINC01089, LINC01091, LINC01409, LINC01433, LINC01451, LINC01497, LINC01730, LINC01844, LINC01890, LINC01962, LINC01970, LINC02168, LINC02210, LINC02210-CRHR1, LINC02240, LINC02525, LINC02709, LINC02724, LINC02766, LINC02800,
LINC02851, LINC02870, LINC02985, LINC03009, LINC03011, LINC03014, LINC03015, LINC03126, LINC03146, LINGO1, LINS1, LIPA, LIX1L-AS1, LLPH, LLPH-DT, LMAN2, LMBRD2, LMNTD1, LMTK3, LNCMB1, LNP1, LOC100128770, LOC100130612, LOC100288637, LOC100418888,
LOC100505942, LOC100507250, LOC100996437, LOC100996660, LOC101929408, LOC101929488, LOC101929566, LOC102723971, LOC105371240, LOC105372480, LOC124900193, LOC124900429, LOC124901405, LOC124902453, LOC124902629, LOC124902803, LOC124902888, LOC124903398, LOC124903629, LOC124904048, LOC124904154, LOC124904890, LOC124904917, LOC127814295, LOC284788,
LOC729732, LONP2, LPCAT4, LRCH4, LRFN4, LRP12, LRP3, LRPPRC, LRRC14, LRRC23, LRRC24, LRRC28, LRRC37A3, LRRC37A5P, LRRC37B, LRRC46, LRRC49, LRRC51, LRRC59, LRRC8B, LRWD1, LSG1, LSM12, LSM14A, LSM5,
LSP1, LTA4H, LTAP1, LTBP4, LUC7L, LUC7L2, LUC7L3, LY6K, LYPD3, LYPD5, LYPLA1, LYRM7, LYRM9, LZTS2, MACROD2, MAD1L1, MAF1, MAFA, MAK16, MALAT1, MAN1B1, MAN1B1-DT, MAN2A2, MAN2C1, MANEA-DT,
MAP1LC3B, MAP2K3, MAP2K4P1, MAP2K6, MAP2K7, MAP3K10, MAP3K12, MAP3K14, MAP3K2, MAP3K2-DT, MAP3K3, MAP4K5, MAPK6, MAPK6-DT, MAPK7, MAPK8IP3, MAPKAP1, MAPKAPK5, MAPKAPK5-AS1, MARCHF3, MARCHF9, MARS1, MAST1, MAT2A, MAZ,
MBD1, MBD4, MBTPS1, MBTPS2, MCEE, MCL1, MCM7, MCM8, MCMBP, MCOLN1, MDC1, MDH1, MDM4, MDP1, MEAK7, MED13, MED16, MED17, MED24, MED29, MED4, MED6, MED7, MED9, MEF2A,
MEGF8, MEGF9, MEMO1, MEPCE, MESD, MET, METAP2, METTL13, METTL15, METTL25, METTL25B, METTL2A, METTL2B, MFAP3, MFGE8, MFSD11, MGAT1, MGME1, MGRN1, MIA3, MICB, MICU1, MICU2, MINCR, MINDY1,
MINDY2, MINDY2-DT, MIR1289-1, MIR181A2HG, MIR194-1, MIR3180-5, MIR3199-2, MIR320A, MIR3912, MIR4258, MIR4470, MIR4482, MIR449C, MIR4515, MIR4519, MIR4521, MIR4525, MIR4638, MIR4727, MIR4733, MIR4754, MIR5087, MIR5188, MIR5695, MIR6781,
MIR6853, MIR762HG, MIRLET7I, MIRLET7IHG, MISFA, MITF, MIX23, MKKS, MKLN1-AS, MKRN2, MKS1, MLH1, MLKL, MLLT10, MLX, MMACHC, MMP28, MNAT1, MNS1, MNT, MOCS2, MOCS2-DT, MOK, MORN4, MORN5,
MPC2, MPDU1, MPDU1-AS1, MPHOSPH10, MPHOSPH9, MPI, MPZL1, MRC2, MRI1, MRM1, MRM2, MRNIP, MRNIP-DT, MRPL10, MRPL12, MRPL13, MRPL16, MRPL19, MRPL24, MRPL27, MRPL33, MRPL35, MRPL38, MRPL45, MRPL46,
MRPL47, MRPL53, MRPL58, MRPS11, MRPS12, MRPS16, MRPS18B, MRPS18C, MRPS21, MRPS23, MRPS27, MRPS31, MRPS31P5, MRPS5, MRPS7, MRPS9, MRRF, MRTFB, MS4A6E, MSANTD3, MSH2, MSL2, MSMP, MST1, MST1L,
MT-CO1, MT-CYB, MT-ND1, MT-ND3, MT-ND4, MT-ND4L, MT-ND6, MT-TE, MT-TG, MT-TI, MT-TL1, MT-TQ, MT-TR, MT-TT, MT-TW, MT2A, MTA3, MTAP, MTBP, MTCL1, MTCO3P12, MTCO3P22, MTERF2, MTFR1, MTFR2,
MTG1, MTG2, MTHFD2, MTHFR, MTHFSD, MTMR4, MTMR9, MTND3P19, MTPAP, MTPN, MTREX, MTRFR, MUC12, MUC6, MUS81, MUTYH, MVD, MX1, MXD3, MYBPC1, MYC, MYDGF, MYG1, MYH9, MYL6,
MYL6B-AS1, MYNN, MYO18A, MYO19, MYPOP, NAA40, NAA50, NABP2, NAE1, NAGK, NAGLU, NAMPT, NAMPT-AS1, NANP, NAPEPLD, NAPG, NARF, NARF-AS2, NARS1, NARS2, NASP, NAT10, NAT9, NBPF1, NBPF25P,
NBR1, NBR2, NCOA2, NCOA3, NCOR1, NCSTN, NDFIP1, NDRG1, NDST1, NDUFA10, NDUFA12, NDUFA2, NDUFA3, NDUFA5, NDUFA8, NDUFA9, NDUFAF5, NDUFAF6, NDUFB1, NDUFB5, NDUFB8, NDUFB9, NDUFC2, NDUFC2-KCTD14, NDUFS2,
NDUFS3, NDUFS7, NEK2, NEK2-DT, NEK8, NEMP2-DT, NEO1, NEPRO-AS1, NET1, NF1, NF1P6, NFE2L1, NFE2L1-DT, NFE2L3, NFKBIB, NFKBIL1, NFKBIZ, NFU1, NGDN, NGLY1, NGRN, NHERF2, NIBAN3, NIP7, NIT1,
NKAP, NKAPP1, NKIRAS2, NLE1, NLK, NME1, NME1-NME2, NME2, NMRAL1, NMT1, NOB1, NOC4L, NOL11, NOL4L, NOL8, NOL9, NOLC1, NOP10, NOP2, NOP53, NOP56, NOPCHAP1, NORAD, NOS3, NOSIP,
NOX5, NPHS1, NPLOC4, NPM1, NPR1, NPRL2, NPTN, NQO1, NQO1-DT, NR1D1, NR1H3, NR2F2, NR2F2-AS1, NR4A3, NRAV, NRF1, NRG4, NRL, NRSN2, NRSN2-AS1, NSA2, NSFL1C, NSL1, NSMCE1, NSMCE1-DT,
NSMCE2, NSRP1, NT5C3A, NT5DC3, NTMT1, NTNG2, NTPCR, NUCLEOLIN, NUDCD2, NUDT1, NUDT13, NUDT4, NUDT5, NUDT9, NUF2, NUFIP2, NUMA1, NUMBL, NUP107, NUP155, NUP205, NUP214, NUP42, NUP50, NUP50-DT,
NUP54, NUP62, NUP85, NUPR1, NUTM1, NXT1, ODAD1, ODAD3, ODAD4, ODF2L, ODR4, OGA, OGFOD2, OGFOD3, ONECUT1, OPA3, OPLAH, OPTN, ORAI1, ORC2, ORMDL1, ORMDL2, OSBPL8, OSCAR, OTUB1,
OTUD6B, OTUD6B-AS1, OVCA2, OXA1L, OXA1L-DT, OXLD1, OXNAD1, OXSM, OXSR1, P2RY6, P3H4, P4HA1, P4HB, PAAF1, PAF1, PAFAH1B2, PAFAH1B3, PAFAH2, PAGR1, PALB2, PAM16, PAN2, PANK2, PAPOLA, PARD6A,
PARGP1, PARN, PARP2, PARP9, PBK, PBX1, PCAT19, PCBD2, PCBP2, PCBP4, PCGF1, PCGF2, PCIF1, PCK2, PCLAF, PCM1, PCNA, PCTP, PDAP1, PDCD11, PDCD2L, PDCD6, PDCD6IP, PDCD7, PDE4DIPP6,
PDE8A, PDHA1, PDHX, PDIA4, PDIA5, PDK2, PDP2, PDRG1, PDXDC1, PECR, PEMT, PET117, PEX12, PEX13, PEX16, PEX2, PEX5, PFDN1, PFDN2, PFDN5, PFKFB3, PFKFB3-AS1, PFN4, PGAM1, PGAP3,
PGAP4, PGBD4, PGK1, PGP, PGS1, PHACTR4, PHAF1, PHB1, PHB2, PHF12, PHF14, PHF19, PHF23, PHF5A, PHLDA2, PHLDB3, PHOSPHO1, PHPT1, PHTF2, PI4K2A, PIGB, PIGBOS1, PIGC, PIGH, PIGO,
PIGO-AS1, PIGS, PIGT, PIGW, PIH1D1, PIK3R2, PIP4K2B, PIP4K2C, PIP5KL1, PIPOX, PITPNA-AS1, PITPNB, PITPNM1, PJVK, PKD1, PKD1L2, PKM, PKMYT1, PLAAT3, PLAG1, PLAUR, PLBD2, PLCB4, PLCXD2, PLD2,
PLD3, PLEC, PLEKHG2, PLEKHG5, PLEKHH3, PLK1, PLK3, PLOD3, PLPBP, PLPP6, PLS1, PLSCR3, PLXDC1, PMEL, PMP22, PMPCA, PMPCB, PMS1, PMS2, PMS2CL, PMS2P3, PMS2P4, PNLIPRP1, PNP, PNPLA8,
PNPO, PNPT1, POFUT2, POFUT4, POLDIP2, POLE3, POLG, POLG-DT, POLG2, POLR1A, POLR1E, POLR1F, POLR1G, POLR2F, POLR2I, POLR2K, POLR3A, POLR3B, POLR3C, POLR3D, POLR3E, POLR3F, POLR3GL, POM121, POM121C,
POMK, POMT2, POP4, POP7, POT1, POU6F1, PPAN, PPAN-P2RY11, PPCDC, PPFIA3, PPIEL, PPIH, PPIP5K2, PPM1D, PPM1H, PPM1N, PPOX, PPP1R10, PPP1R12B, PPP1R13L, PPP1R21, PPP1R26, PPP1R37, PPP2R3B, PPP2R5A,
PPP2R5B, PPP4C, PPP4R3A, PPP4R3B, PPP4R3B-DT, PPP5C, PRADC1, PRC1, PRCC, PRDM16, PREPL, PREX1, PRH1, PRH1-PRR4, PRKAG2, PRKAR1A, PRKCSH, PRKRA, PRMT2IP, PRMT5, PRND, PRORSD1P, PROSER3, PRPF18, PRPF31,
PRPF4, PRPF6, PRPSAP1, PRPSAP2, PRR13, PRR14, PRR29, PRR4, PRR7, PRRG2, PRRT2, PRRT3-AS1, PRUNE1, PSAP, PSCA, PSMA1, PSMA4, PSMB3, PSMB4, PSMB5, PSMB6, PSMC1, PSMC2, PSMC3, PSMC3IP,
PSMC4, PSMC5, PSMD1, PSMD11, PSMD12, PSMD3, PSMD5, PSMD7, PSMD7-DT, PSMD8, PSMD9, PSME3, PSMF1, PSTK, PTCD1, PTCD2, PTCD3, PTDSS2, PTENP1, PTENP1-AS, PTGES3, PTGES3L, PTGES3L-AARSD1, PTGS2, PTK2,
PTK6, PTMA, PTPA, PTPN12, PTPN23-DT, PTPN4, PTPN9, PTPRH, PUF60, PUM3, PURA, PUS10, PUS3, PVT1, PXMP2, PXMP4, PXN, PXN-AS1, PYGB, PYGL, QSOX1, QTRT2, R3HDM2, R3HDM2-DT, RAB11A,
RAB14, RAB18, RAB1A, RAB1B, RAB27A, RAB28P3, RAB2B, RAB33B, RAB33B-AS1, RAB37, RAB3IL1, RAB40B, RAB40C, RAB5A, RAB5B, RAB5C, RAB5IF, RAB6A, RABAC1, RABGAP1, RABGGTA, RABIF, RAD50, RAD51B, RAD51C,
RAD51D, RAD52, RAD9A, RAI14, RALGAPA2, RAMAC, RANBP2, RARS1, RASSF4, RBBP5, RBBP6, RBBP9, RBCK1, RBM12, RBM12B, RBM12B-DT, RBM14, RBM14-RBM4, RBM17, RBM18, RBM19, RBM27, RBM27-POU4F3, RBM34, RBM39,
RBM42, RBM4B, RBM5, RBM7, RBM8A, RBMS3, RBMS3-AS3, RBSN, RCC1L, RCN2, RDM1, RECQL5, REL, REL-DT, RF02164, RFC2, RFC5, RFESD, RFX3, RGL1, RGS2, RGS5, RHBDD2, RHOBTB2-AS1, RHOF,
RHOT1, RHPN1, RHPN1-AS1, RHPN2, RIC1, RICTOR, RIN1, RIOK2, RIPOR1, RIPOR3-AS1, RMI1, RMP64, RN7SKP114, RN7SKP175, RN7SL2, RN7SL346P, RN7SL429P, RN7SL459P, RN7SL525P, RN7SL736P, RNA5S17, RNA5SP448, RNASE11, RNASEH2C, RNASEK,
RNASEK-C17orf49, RNASEL, RNF10, RNF111, RNF113A, RNF115, RNF121, RNF123, RNF13, RNF135, RNF139, RNF139-DT, RNF167, RNF187, RNF19A, RNF20, RNF213-AS1, RNF216, RNF216P1, RNF24, RNF38, RNF4, RNF41, RNF43, RNF7,
RNFT1, RNFT1-DT, RNFT2, RNU1-39P, RNU11, RNU2-17P, RNU2-2, RNU2-63P, RNU4-2, RNU4-49P, RNU5A-1, RNU5A-8P, RNU5F-1, RNU6-9, RNU6ATAC, RNU7-195P, RNVU1-21, RNVU1-2A, RNVU1-3, RNVU1-4, RO60, RPA3, RPGRIP1L, RPH3AL, RPL10,
RPL10A, RPL11, RPL13A, RPL13P11, RPL13P5, RPL14, RPL18, RPL18A, RPL19, RPL22L1, RPL23, RPL23A, RPL23AP21, RPL27, RPL30, RPL37, RPL38, RPL39, RPL8, RPLP0, RPLP1, RPLP2, RPN1, RPP14, RPP38,
RPP38-DT, RPPH1, RPRD1B, RPRD2, RPS10, RPS10-NUDT3, RPS11, RPS16, RPS17, RPS19, RPS24, RPS27A, RPS27L, RPS3, RPS5, RPS6, RPS6KB1, RPS6KB2, RPS7, RPTOR, RPUSD3, RRN3P1, RRP12, RRP15, RRS1,
RSBN1L, RSL24D1, RSPH3, RSRC1, RSU1, RTEL1, RTEL1-TNFRSF6B, RTF2, RTL5, RTN2, RUSC1, RUSC1-AS1, RUVBL2, S100A1, S100A11, S100A13, S100A2, SAAL1, SACM1L, SAE1, SAMD10, SAMD12, SAMD14, SAMD4A, SAP30BP,
SARNP, SARS2, SATB2, SAV1, SBF2-AS1, SBNO2, SCAF1, SCAF11, SCAMP2, SCAMP3, SCAMP5, SCARB1, SCARNA16, SCNN1G, SCO1, SCO2, SCRIB, SCRN2, SCTR-AS1, SDCBP, SDCBP2-AS1, SDCCAG8, SDHA, SDHAF1, SDHAF2,
SDHAF4, SDHAP1, SDHAP2, SEC11A, SEC14L1, SEC22B, SEC23B, SEC23IP, SEC24A, SEC24C, SEC31B, SEC61A2, SEC61G, SEC61G-DT, SECISBP2, SEL1L2, SELENOT, SELENOW, SEM1, SEMA3C, SEMA4B, SEMA6A, SEPTIN2, SEPTIN7P13, SEPTIN7P2,
SEPTIN9, SEPTIN9-DT, SERAC1, SERP1, SERPINE1, SERTAD1, SERTAD2, SERTAD3, SERTAD3-AS1, SETD3, SETD9, SETDB1, SF3A3, SFN, SFRP4, SFSWAP, SFT2D1, SFXN2, SGK2, SGK3, SGO1, SGO2, SGSM2, SGSM3, SH2B1,
SH2D6, SH3GL3, SH3YL1, SHARPIN, SHC1, SHCBP1, SHKBP1, SHMT2, SHQ1, SIK3, SIN3A, SIPA1L3, SIRLNT, SIRT2, SIX5, SKIC3, SKIC8, SKP2, SLC16A3, SLC16A5, SLC16A6, SLC19A2, SLC1A5, SLC25A11, SLC25A28,
SLC25A3, SLC25A32, SLC25A37, SLC25A51, SLC26A2, SLC2A11, SLC2A4, SLC2A4RG, SLC30A5, SLC33A1, SLC33A2, SLC35A5, SLC35B1, SLC35B4, SLC35H1, SLC38A1, SLC38A10, SLC38A12, SLC38A4-AS1, SLC38A6, SLC38A9, SLC39A1, SLC39A13, SLC39A3, SLC39A4,
SLC39A9, SLC3A2, SLC41A2, SLC4A5, SLC50A1, SLC52A2, SLC61A1, SLC6A6, SLC7A6, SLC9A3-OT1, SLK, SLX4IP, SMAD3-AS1, SMARCAL1, SMARCE1, SMC3, SMG5, SMG6, SMG9, SMIM12, SMIM15, SMIM26, SMIM5, SMNDC1, SMPD4,
SNAI3-AS1, SNAP47, SNAPC5, SNF8, SNHG1, SNHG12, SNHG15, SNHG16, SNHG19, SNHG20, SNHG21, SNHG25, SNHG7, SNORA14B, SNORA16A, SNORA21, SNORA50C, SNORD104, SNORD118, SNORD12C, SNORD15A, SNORD25, SNORD26, SNORD27, SNORD42B,
SNORD60, SNRNP70, SNRPA, SNRPA1, SNRPA1-DT, SNRPB, SNRPB2, SNRPF, SNRPF-DT, SNUPN, SNX1, SNX11, SNX17, SNX33, SNX4, SNX5, SOCS3, SOCS7, SOX9-AS1, SP1, SP2, SP7, SPACA5, SPAG5, SPAG7,
SPANXB1, SPATA2, SPATA20, SPATA31J1, SPATA33, SPATA41, SPCS2, SPECC1, SPEF1, SPEF2, SPG11, SPG21, SPHK2, SPICE1, SPIN2B, SPINT2, SPOP, SPP1, SPPL3, SPR, SPRING1, SPRTN, SPRY4, SPRYD3, SPRYD4,
SPTBN4, SPTLC1, SPTLC2, SPTY2D1, SRA1, SRBD1, SRCAP, SRFBP1, SRGAP3, SRP54, SRP68, SRP9, SRPK2, SRRM1, SRRM5, SRRT, SRSF1, SRSF2, SRSF5, SRSF7, SRSF9, SSBP1, SSBP3P5, SSH2, SSNA1,
SSR2, SSR3, SSR4P1, ST20, ST20-MTHFS, ST3GAL1, ST3GAL2, ST3GAL5, STAG3L4, STARD3, STAT2, STAT3, STAT6, STEAP1, STIP1, STK17A, STK3, STK35, STK4, STK4-DT, STK40, STMN3, STOML2, STRADA, STT3B,
STUM, STXBP4, SUCLG1, SULT6B1, SUMF2, SUMO2, SUPT4H1, SUPT5H, SVIL-AS1, SVIP, SWT1, SYCE2, SYCE3, SYMPK, SYNE2, SYNGR4, SYNJ2BP, SYNJ2BP-COX16, SYNPO, SYNRG, SYT5, TAB1, TACC2, TACO1, TADA2A,
TAF12, TAF2, TAF3, TAF5, TAFAZZIN, TAGAP-AS1, TAMM41, TANK, TAOK1, TAOK2, TARBP1, TARBP2, TARS2, TAS1R1, TASOR2, TASP1, TATDN1, TATDN3, TAX1BP1, TBC1D16, TBC1D17, TBC1D19, TBC1D2, TBC1D20, TBC1D23,
TBC1D2B, TBC1D31, TBC1D3H, TBC1D5, TBCB, TBCD, TBCK, TBK1, TBL3, TCAP, TCEA1, TCF3, TCHP, TDRD10, TEAD2, TEDC2, TEFM, TELO2, TEN1, TEN1-CDK3, TEP1, TEPSIN, TEX10, TEX14, TEX48,
TFB2M, TFCP2, TFEB, TFPT, TFR2, TGFB1, TGFB1I1, TGS1, THADA, THAP10, THAP11, THAP5, THAP8, THBS4, THEM6, THOC3, THOC6, THRA, THTPA, THUMPD3, TIA1, TICRR, TIGD6, TIMM22, TIMM23,
TIMM9, TINF2, TIPARP, TIPIN, TJP1, TK1, TK2, TLCD1, TLCD3B, TLL2, TLN1, TLNRD1, TM2D3, TM4SF1, TM4SF1-AS1, TMBIM6, TMCC2, TMCC3, TMCO6, TMED10, TMED2, TMED4, TMED7, TMED7-TICAM2, TMEM101,
TMEM105, TMEM106B, TMEM109-DT, TMEM11, TMEM11-DT, TMEM116, TMEM132A, TMEM140, TMEM143, TMEM14A, TMEM160, TMEM161B, TMEM161B-DT, TMEM167A, TMEM167B, TMEM169, TMEM179B, TMEM184A, TMEM184B, TMEM186, TMEM187, TMEM209, TMEM230, TMEM250, TMEM258,
TMEM263, TMEM263-DT, TMEM266, TMEM39A, TMEM39B, TMEM42, TMEM60, TMEM67, TMEM68, TMEM70, TMEM79, TMEM8B, TMEM9, TMEM91, TMEM94, TMEM97, TMOD3, TMPO, TMPPE, TMT1B, TMTC2, TMUB2, TMX1, TNFAIP1, TNFRSF10A,
TNFRSF10A-DT, TNFRSF10C, TNFRSF10D, TNRC18, TNRC6A, TNRC6C-AS1, TNS2, TNS2-AS1, TOB1, TOB1-AS1, TOB2, TOE1, TOGARAM1, TOMM20, TOMM5, TOMM6, TOMM7, TOP1MT, TOP2A, TOP2B, TOP3B, TOPORS, TOR1A, TOR1AIP1, TOR1AIP2,
TOR1B, TOR2A, TOR4A, TOX4, TP53, TP53I11, TP53I13, TPCN1, TPGS1, TPM1, TPM3, TPR, TPX2, TRAF7, TRAFD1, TRAK1, TRBV13, TRDMT1, TRGV5P, TRGV7, TRIAP1, TRIB1, TRIB3, TRIM27, TRIM28,
TRIM32, TRIM37, TRIM41, TRIM46, TRIM47, TRIM5, TRIM52, TRIM59, TRIM59-IFT80, TRIP11, TRIP4, TRMO, TRMT10C, TRMT1L, TRMT5, TRMT6, TRNP1, TROAP, TRPS1, TRUB1, TRUB2, TSACC, TSC2, TSEN54, TSG101,
TSLIG3C, TSNARE1, TSNAX, TSNAX-DISC1, TSNAX-DT, TSPAN10, TSPAN12, TSPAN3, TSR1, TSSC4, TTC1, TTC13, TTC19, TTC23L, TTC23L-AS1, TTC28-AS1, TTC33, TTC41P, TTI1, TTI2, TTL, TTLL11, TTLL5, TTLL6, TTLL9,
TUBA1B, TUBA1C, TUBB3, TUBB4B, TUBD1, TUBG2, TUT1, TVP23B, TVP23C, TVP23C-CDRT4, TWNK, TXLNA, TXNDC16, TXNL1, TXNRD1, TYSND1, TYW1B, TYW2, TZMP1, U2AF2, U2SURP, U2SURP-AS1, UBALD1, UBAP2, UBAP2L,
UBB, UBC, UBE2B, UBE2D2, UBE2M, UBE2Q2P1, UBE2Q2P2, UBE2T, UBE2V1, UBE2Z, UBN2, UBOX5, UBP1, UBQLN4, UBR7, UBTF, UBXN6, UCHL5, UEVLD, UFC1, UGDH, UGDH-AS1, UGP2, ULK3, UMAD1,
UNC119, UNC13D, UNC45A, UNG, UPK3B, UQCC1, UQCC4, UQCC6, UQCR11, UQCRFS1-DT, UQCRQ, URM1, UROD, UROS, USO1, USP17L24, USP2, USP2-AS1, USP39, USP40, USP43, USP5, USP8, USPL1, UTP23,
UTP25, UTP6, UVRAG, VAMP1, VAMP4, VAT1, VCPIP1, VCPKMT, VDAC2, VDAC3, VEZF1, VEZT, VGLL4, VIM, VKORC1, VMA12, VMP1, VPS25, VPS28, VPS33A, VPS33B, VPS33B-DT, VPS35L, VPS37A, VPS41,
VRK1, VRK3, VTA1, VTRNA1-2, VTRNA1-3, WAC, WARS1, WASH3P, WASHC2C, WASHC2FP, WASHC4, WASHC5, WBP1, WBP11, WBP2, WDPCP, WDR18, WDR24, WDR25, WDR37, WDR38, WDR45, WDR45B, WDR54, WDR59,
WDR5B, WDR5B-DT, WDR62, WDR70, WDR73, WDR74, WDR75, WEE2-AS1, WFDC3, WHAMM, WIPF2, WIPI2, WNT2B, WRAP53, WSB1, WSB2, WWOX, XKR4-AS1, XNDC1N, XPA, XRCC3, XRCC4, XRCC5, XRN2, XRRA1,
XTBD1, YAE1, YAE1-DT, YEATS4, YIPF5, YIPF6, YJU2, YJU2B, YKT6, YPEL5, YTHDF3, Y_RNA, Z99572.1, Z99774.1, ZBBX, ZBED5, ZBED5-AS1, ZBED6, ZBED8L, ZBTB12, ZBTB20, ZBTB37, ZBTB4, ZBTB41, ZC2HC1C,
ZC3H11A, ZC3H13, ZC3H14, ZC3H3, ZC3H7A, ZC3HAV1L, ZC3HC1, ZCCHC2, ZCCHC8, ZCCHC9, ZCWPW1, ZDHHC12, ZDHHC4, ZDHHC7, ZDHHC9, ZEB1, ZEB1-AS1, ZFAS1, ZFAT, ZFHX2, ZFP1, ZFP36L2, ZFP64, ZFPL1, ZFYVE1,
ZFYVE21, ZFYVE26, ZFYVE27, ZHX1, ZHX1-C8orf76, ZMPSTE24, ZNF112, ZNF12, ZNF133, ZNF143, ZNF143-AS1, ZNF146, ZNF174, ZNF18, ZNF180, ZNF182, ZNF19, ZNF200, ZNF207, ZNF212, ZNF213, ZNF213-AS1, ZNF219, ZNF223, ZNF225,
ZNF225-AS1, ZNF23, ZNF230, ZNF230-DT, ZNF232, ZNF232-AS1, ZNF248, ZNF25, ZNF25-DT, ZNF250, ZNF251, ZNF252P, ZNF252P-AS1, ZNF26, ZNF260, ZNF274, ZNF277, ZNF280A, ZNF281, ZNF282, ZNF283, ZNF286A, ZNF3, ZNF337, ZNF337-AS1,
ZNF34, ZNF343, ZNF354B, ZNF384, ZNF385A, ZNF398, ZNF438, ZNF444, ZNF445, ZNF446, ZNF451, ZNF461, ZNF462, ZNF473, ZNF484, ZNF510, ZNF526, ZNF565, ZNF57, ZNF574, ZNF575, ZNF576, ZNF580, ZNF581, ZNF584,
ZNF586, ZNF592, ZNF609, ZNF620, ZNF627, ZNF628, ZNF646, ZNF652, ZNF655, ZNF668, ZNF688, ZNF689, ZNF691, ZNF691-DT, ZNF692, ZNF7, ZNF710, ZNF714, ZNF721, ZNF74, ZNF740, ZNF767P, ZNF768, ZNF770, ZNF773,
ZNF776, ZNF780A, ZNF782, ZNF79, ZNF830, ZNF839, ZNF84, ZNF84-DT, ZNF843, ZNF862, ZNF879, ZNFX1, ZNHIT1, ZNHIT3, ZNRD2, ZP3, ZSCAN22, ZSCAN25, ZSCAN32, ZSWIM1, ZSWIM3, ZSWIM7, ZSWIM8, ZSWIM9, ZWINT,
ZXDC, ZZEF1
